Factor: ETV1 (ETS variant transcription factor 1) (part 2 of 5)
Species: Homo sapiens
Database: GTRD 20.06
Method: at least one ChIP-seq meta-cluster of the factor in the promoter, -1000 to +100 bp from the transcription start site

Bound genes, continued:
TSG101, CCDC85C, AC110285.6, PKMYT1, GALNT1, B3GNT3, POLR1A, ERVE-5, KLHL42, ELP3, FGD5-AS1, DISC1, ZNF737, ISX, MEF2A, CARD10, MCTP2, PRKCI, UBE2F, MRPS22, ARHGAP45, CYP2E1, CCDC33, ZNF252P, MEF2D,
EIF2AK4, BNIP3L, DYRK2, SLC27A1, MLF2, NOLC1, TUBGCP4, LFNG, EML6, ARL14EP, NFS1, RLIG1, GNB1-DT, RAD51C, CBR3-AS1, HMBOX1, VPS36, ENSG00000225807, GAB1, LUCAT1, PDCD1LG2, UQCC3, SLC35D3, BRCA2, ENSG00000250039,
TTC9-DT, KTN1, SLC45A4, NUDT17, FOCAD, PFKFB3-AS1, AL121761.1, EWSAT1, CD99P1, GREB1, ENSG00000214145, ENSG00000205579, QRICH1, MAD2L1BP, ZSCAN25, ENSG00000105793, TNPO1, ADAM28, RBM19, LOC124903523, C1orf122, KIF5C, MPC2, KLF5, MIR4727,
AC069209.1, CDK7, PIGN, HNF4G, LPP, TRPM8, BMP2K-DT, WSB2, MIR4425, CCSER2, PIGQ, SEMA4C, KHDRBS1, TAP2, RPAIN, FLOT1, SETDB2, PTCH1, VSIG10, KLHL32, HGSNAT, CFAP410, AC010761.2, ENTPD3-AS1, LINC02846,
ENSG00000235189, CLN8, ULK2, AC108058.1, ENSG00000249572, TNFRSF14, MSN, MAPK13, CIP2A, ENSG00000258633, AC008608.2, CRADD, ENSG00000233805, ALDH1B1, FRS2, ACTA2, NCAPD2, PKDCC, ENSG00000261886, NXPH1, AC068831.6, ZFYVE1, ENSG00000256720, TEC, MSRB3,
METTL27, GLCCI1, SESN1, CLPX, SLC37A3, SDHB, ABLIM3, PIP4K2A, RNU6-951P, PGC, NIN, ENSG00000264488, ENSG00000267121, BLOC1S4, PPM1M, AL031432.3, ENSG00000226435, PLAG1, NAGPA, SNAI2, YIPF3, CCRL2, DNAJC30, BICD1, LINC01929,
ENSG00000267582, TRIM37, NFX1, MORN3, TRABD, HSPBAP1, AFG2B, SFPQ, PCDHB1-AS1, AC003991.1, ADK, ERMARD, LRRC8E, MLPH, LOC124903667, RSF1, SPCS3, ENSG00000261092, TCF12, FANCL, ENSG00000272853, KLHL17, AC005224.1, NES, DDIAS,
ZEB1-AS1, F2RL2, ZMAT1, PABPC4, CCDC40, ENSG00000283233, SPHK2, RPL18, LINC03007, LINC02274, METRNL, TGOLN2, TSC22D3, GORASP2, CDCA7L, RIMKLB, HDGF, ENSG00000269303, STAT3, ENSG00000279859, STK40, MSI2, MICU3, IRF2, RRN3,
IFT38, AC010761.4, TOMM20, ENSG00000226744, ENSG00000245552, THOC5, NELL2, TTC4, MIR6892, RUSC1-AS1, CDK20, MTBP, ANG, SPEF2, MRPL47, NKILA, ALOX12P2, ABCC11, MYL12A, VTRNA1-1, CCDC74B, ARHGAP10, ENSG00000236200, FICD, ENSG00000176700,
CBFA2T3, AC100810.3, ENSG00000279257, PICART1, SLC19A3, DNAJC1, TSLIG2, CLDN23, CABCOCO1, NOC2L, AP000769.2, WDR62, MIR4482, AC092431.1, GBE1, RPGRIP1, ERICH6-AS1, PKP4-AS1, POLR2J4, DHX30, KIAA0040, CD164, PRSS12, DDX19A, MCRIP1,
GOLT1A, CFAP20, AHNAK, TRIP6, TFEB, EOLA2, SDR39U1, GUCY1B1, ANTKMT, ANKRD40, RACK1, LINC03070, RUVBL2, HAUS4, MED8, TLCD3B, ARRDC1, CHMP1B, ENSG00000281501, TBPL1, ENSG00000259251, BUD13-DT, AC019193.2, RB1-DT, TIMM9,
TIMM23, MBD6, LINC02984, NR1H2, ENSG00000227482, MIR3190, ENSG00000223741, IKZF5, AL135818.2, ADSL, NUP93, S1PR2, LINC01944, AL161729.1, NUDCD1, BHLHE40, LMBR1, SMARCD2, NR1D2, RHCE, DISP3, AC090409.1, C12orf76, NDUFA11, INO80C,
HIRIP3, ENSG00000259784, GLUD1P3, POLR3B, NFATC4, XRCC5, LOC105376944, XPC, DMXL1, APRT, METTL9, CUL3, SNU13, ZNF12, CDC37L1, Z97205.2, ENSG00000227953, TRPV3, ZNF451, OSGIN2, ZFPL1, NHLRC1, ENSG00000233937, TBCD, LDLR,
MACO1, ENSG00000225850, ARL2-SNX15, SPTBN1, NRBP2, CCNE1, CNTN4, ARMC7, ENSG00000255517, SGO1, CABLES1, PREP, HDDC3, NOP53, DYNLRB2, LOC105369885, LONRF1, ENSG00000229970, CCDC90B, AP000892.1, UBA6, GMPR2, MFSD6L, KCNK15, TELO2,
RN7SL72P, FANK1-AS1, EIF3F, EIF3L, ARHGEF19, FAF1, RPL24, SLA, UGP2, C19orf53, AL157762.1, MYEF2, KRT15, GON4L, SAMD11, CIDEB, EIF2AK1, GABBR2, LINC02987, BTN2A3P, BEND3, ENSG00000204253, FXR2, TLN2, JMJD6,
ENSG00000145391, SZRD1, ATF6-DT, ENSG00000214132, KANSL2, MRPL21, CREB1, ENSG00000258128, ZNF22-AS1, LSM8, ATXN7L3B, RAD52, ENSG00000231728, CD151, NOXO1, TAX1BP1, SNORD1A, TIGD4, SRSF8, PKD1L2, EIF2AK3-DT, VCF1, CHST10, DSCC1, NUDCD3,
AP000879.2, NEDD4, CDKN2AIP, COL18A1, CIAO1, SLIRP, ZFAND1, GUCD1, AC005692.2, ITPR2, NFU1, AL031714.1, ZDHHC12, GPS2, ZSWIM6, CHMP4B, TTC14, RSL1D1, OSTM1, C21orf58, MGRN1, LINC00473, TNS2-AS1, PXMP4, TBX3,
HELB, PADI1, NRDC, RBCK1, ENSG00000279742, BTBD6, CGRRF1, SLC33A1, ENSG00000272994, FOXL2NB, NUDT7, ENSG00000253618, USP19, ENSG00000170919, TRAPPC3L, ERBB2, BFAR, ENSG00000231294, ENSG00000268053, LTV1, BCL2L1, ZNHIT2, THRB, WBP1, CCSAP,
BAG5, DMTN, M1AP, AIFM2, AC097639.1, ZNF333, SELENOH, UCHL5, UBE3B, ENSG00000245694, SLC22A4, SMCO3, LOC124906209, SLC25A38, STXBP5-AS1, TCERG1L, FAM86JP, COX17, ZNF503-AS1, ENSG00000151067, SHLD1, ENSG00000256292, CDC42SE2, ZNF470, PPM1A,
NATD1, COL21A1, MICALL1, MLEC, ENSG00000260274, ZHX1, UQCRBP2, FIRRM, KIF1A, SLC36A1, CALM3, TSSK3, ENSG00000245750, KHSRP, SLC5A6, TRAPPC8, RRS1-DT, PRPF40A, TGFA, KLHL5, RNU6-1160P, PPP1R3E, TBL1Y, CHMP1A, ENSG00000245385,
UBE2G2, RNU6-638P, CYGB, WDR48, JUNB, HSH2D, RNU1-103P, ACTG1, AGPAT3, RN7SKP57, SAPCD2, AC023421.2, TMEM255B, LRRC24, SPATA12, ZNF587B, ALAD, RNA5SP174, MIR4492, RXRB, CYB5D1, LAMB1, SLC10A3, PAFAH1B3, APBB1IP,
AC144450.1, FEM1B, TMEM59, TRAF3IP2, SNCA, RAB11B-AS1, AK4, ENSG00000152926, IRF7, ENSG00000249494, RAD9B, SNORA74B, CEP112, LINC02028, ZNF230-DT, MIR1915, CTSB, KIF27, U47924.2, HES6, IBA57-DT, TRMT11, DRD3, LINC02777, ROCK1,
CHPF, BLOC1S2, BTN2A2, MMS22L, LOC105377134, AC010997.3, ENOSF1, TMEM14B, NUTM1, PIGT, TSNAX-DT, C3orf38, SPNS1, STIP1, CIAO2A, OLFM1, ENSG00000259196, HSD17B11, ADGRL1-AS1, EMG1, PPP1R11, CYB561, ZNF564, RRAGC, NT5DC2,
CHUK, SELENOM, AC026462.4, TEPSIN, AC110285.5, MIR23A, TRIM39, CYB5R2, POM121C, GGA1, SLC2A1, PTGS2, SLCO4C1, TLE2, AL355472.2, LDLRAD3, CTHRC1, AIFM1, ENSG00000254860, RPL23, AKAP11, ANO3, NMT1, DCXR-DT, SLC52A2,
ZNF780B, SETD1A, ZBTB48, NUP50, ARL4A, PRDM8, NELFE, ENSG00000258658, ENSG00000270761, ENSG00000246877, POLR2F-AS1, SLC12A8, MIR4757, EIF4ENIF1, WWTR1, KCNC4-DT, BUD31, GRHL1, COX5B, RNF146, DOCK8, GOT2, PSCA, ZNF195, SVIP,
NDUFB2-AS1, TTPA, CTNNA1-AS1, ZNF341-AS1, ENSG00000261029, AC114488.3, SLX4, CTXN2, ABRAXAS1, ERV3-1, ZCCHC24, SENP7, RNU7-2P, C6orf47, STAG3, LAMTOR2, AP001107.5, RAB11FIP1, MRPS14, MTRFR, LINC01350, NACC1, INPP5F, PBK, TTF2,
FUOM, ENSG00000234556, SPR, TMEM268, ENSG00000267322, AC011491.3, AC093523.1, ISG15, PDGFC, KIF11, MANF, ANKRD42-DT, MDN1, ENSG00000270775, GJC3, AC005614.1, DYNC2H1, MYO19, ADA, LINC01654, TACO1, LTO1, MAPK10, EGR1, MIR3934,
ENSG00000267002, MAP3K11, MARCHF2, ENSG00000260018, TAF5L, LIN7C, EGFR, C1QTNF9, TMEM161B-DT, VPS33B-DT, TMEM91, TOM1L1, AC009063.1, NUP43, RNVU1-2A, SUGCT, RGS16, RMI1, ABTB3, ZNF653, MIRLET7IHG, PIP4P2, ZNF215, ENSG00000237892, EIF4G1,
ALDH1A3, GALT, CIZ1, SEC24A, ENSG00000205794, PAOX, CAMTA1, HECW2, ENSG00000253217, ENSG00000227946, PART1, CADM1, TMEM68, ZNF500, ERVK3-1, ARMC5, FYCO1, SPIN2A, CSKMT, STOX1, LINC02356, CFAP210, LOC101929536, R3HDM2, FLVCR1,
RICTOR, ENSG00000245526, ENSG00000250448, FNBP1, AC108002.1, TIGD5, MED18, SLIT1, AP003306.2, PAXBP1-AS1, APPL2, AC010997.5, ZNF598, ARHGAP22, ENSG00000214347, AC092119.3, CLASP2, LOC101930100, ADGRE5, SLC9B1, HOXB9, UBXN10-AS1, EPS8L2, ZNF287, THEM6,
EPB41L5, FIRRE, TIGD7, SH3D19, CBARP, MTTP, VPS13A, SANBR, NR2F6, VDAC1, ZNF586, NASP, RNF157, ARHGAP28, STIL, LRRC40, TNFAIP3, RNU7-27P, SAP30L-AS1, UBA1, LINC02593, SLC17A7, LSM14B, ENSG00000274006, RNVU1-14,
ATIC, LINC01132, TNFAIP1, DBNDD2, MARVELD2, PANK1-AS1, BMS1P4-AGAP5, MIR6790, ABL1, TIPRL, GSDMD, CDK6, TMEM140, SH2D5, PDE9A, INF2, GDF6, GHDC, TMEM254, AC087388.1, GRINA, KRT10, CDH1, USP27X-DT, ACSL3,
AL358472.4, EGLN2, TNFRSF12A, PARVB, DOC2A, BRINP3, NADSYN1, ZNF865, BIRC6, STIM1, EIF2S3, SMAD4, MAPK8IP3, ENSG00000225506, MINDY2, CDIPTOSP, OR10J6P, PLEKHA2, ZNF701, DCUN1D5, EN1, FBLIM1, AC243829.1, ARHGEF7, PPIL2,
PSME3, CENPB, B4GALNT1, ENSG00000225975, NALF2, F2RL1, LOC100288637, CCNJL, PRIMPOL, GON7, PARP6, EIF3I, ANKRD17-DT, ACP5, MFF, PIK3R3, ZNF223, METTL24, ABI1, ANAPC1, SLC4A2, ZCCHC8, TRD-AS1, SP110, CATSPER1,
CDK10, LOC400622, DEF6, RPL32P3, RFX2, AFG3L2, PALD1, CCT8, YBEY, THAP2, ETV1, SCLT1, POU2F1, ENSG00000241907, BCAP31, IFT20, HYOU1, COASY, ZNF140, WDR11, ZNF264, ALDH1A2, ENSG00000259675, NPW, MIR3978,
CHURC1-FNTB, SLC35A5, AHSA2P, NBEAL1, TMEM203, TMEM44, ENSG00000254762, KHNYN, RPL6, ZDHHC17, BACH1-IT1, CSK, NAGLU, MACROD1, WRNIP1, RPS5P5, SPRYD7, JOSD2, HERC5, FZD8, ENSG00000229666, HDAC6, CASD1, ZNF628, COL20A1,
SYT5, EXOC7, TDP2, SERPINB4, GRID2, AXL, SNORA21, ICAM1, ENSG00000258311, XBP1, FUCA2, TTTY14, AC068473.5, TRIM6, ENSG00000273623, FASTKD3, RBM12B-DT, Z95114.4, USP35, CYSTM1, NFE2L1, BDNF-AS, CFAP65-AS1, RHBDF2, LINC02965,
ATXN7L1, TFB2M, ZNF331, LYSMD4, ENSG00000279113, DZIP1L, BEND5, CCDC184, DHX34, ZC4H2, ENSG00000270673, PWWP3A, LRFN4, FRMD6-AS1, MPP4, GLRX2, NDE1, ENSG00000238290, RIPK2, KDM5D, RFX8, SCP2, SNX6, CHMP4C, GALNT17,
IPO13, RPL37A, HMG20B, HEPH, LPIN2, AL133396.2, PRKCSH, STX3, CHRM3-AS2, DST, SLC30A6-DT, SMG5, ENSG00000269749, GIHCG, TRIM4, SFMBT2, ZNF717, ENSG00000279174, HM13-AS1, DIAPH1, RTF2, USP27X, DGCR8, Z99774.1, AL139424.1,
AL691482.3, LYAR, LINC02288, SNX25, MYC, ZNF414, AC105345.1, BTBD3, PPP1R15B, MSRB2, PTGS1, AP1M2, SCIN, LRRFIP1, ENSG00000224358, STAG1-DT, IL17RC, TBC1D25, POLR3K, LPCAT1, GTF3C5, ZNF277, AC005828.4, BMS1P4, TIMM22,
ATP5MJ, AL136982.7, AC018653.3, SLC44A3-AS1, ASIC3, METTL17, ZNF530, SLC20A2, LIN37, MIR1284, ZNF227, ZFP3, LOC101929408, ZC3H4, WDR12, RPS3A, PRMT7, POLR2H, UBE2J2, TBL1X, ZKSCAN1, NICN1, FKBP9, ZFC3H1, MED24,
MAD2L2, ENSG00000277602, SH3TC2, SPTAN1, TRIB3, RNF130, SLC2A6, TTC8, DAPK1, WSCD1, IK, RASSF2, AL049651.2, ZBTB45, MEIS2, ENSG00000243193, RFTN1, LINC00921, OLFML2B, RNF123, TCTA, NOP56, NUMBL, AC025048.1, CAP1,
THAP8, ARMC12, RPL26, SLC25A20, LINS1, MRPS24, ENSG00000261761, DNAJC3, HIPK1-AS1, YBX2, FOXRED1, ZNF567, ENSG00000223508, ENSG00000261002, PPIP5K2, RNF135, TOP1MT, TIMM13, RFX5, CDKAL1, COX7A2, USF2, DNAAF10, ADD1, RASSF3,
MIR181C, ZSWIM7, EPM2A, ANK2, KLF17P2, RHOBTB2, STARD6, SMYD5, ZNF213-AS1, ENSG00000226659, MTHFR, ATP5MK, GLOD5, CLBA1, XRCC6, ENSG00000280717, ENG, ATXN1L, SLC12A5-AS1, DENND6A, MGME1, SECISBP2, MMP19, GPER1, S100P,
MTRR, ANXA9, CNBD2, SAMM50, ZNF585A, RELT, NRP2, VAPA, SPSB1, PPEF1, ENSG00000243479, LINC02572, LINC02882, ENSG00000276784, ENSG00000255968, ADAMTSL1, LIFR-AS1, SRP72P2, SPIN2B, RSPH14, WSB1, PTMA, MRPL4, SIX4, CAPN8,
CYTH2, PELI3, ENSG00000280302, AL645939.4, EMCN, PRR4, CRTAP, RABL2B, ZNF180, AHR, HEATR1, DYNC1LI1, INMT, CAVIN2, TAF1A, USP31, ENSG00000212978, HBEGF, VPS13A-AS1, RNF214, TRIM41, DNAJC14, IFT25, DYRK1B, RBBP7,
RDM1, AC111170.1, ENSG00000250961, HOTAIR, NRDE2, POMP, METAP2, CASP9, HNRNPUL2-BSCL2, TP53I13, AC013451.2, NGEF, UPF2, PPCS, PHAF1, SMARCC1, NUCB1, AC068987.2, NAPG, SCRT1, ITPKB, THUMPD2, UNC80, ENSG00000254363, ERMP1,
CES2, HRK, METTL5, ST3GAL2, HYAL3, EPS8, CDK4, GSTP1, CHCHD2, RPL26P8, RABGEF1, AEN, CUL5, ENSG00000231441, ATP2B1-AS1, RAI1, ENSG00000255835, SMIM33, LOC100287290, C1orf105, ENSG00000271918, DMTF1-AS1, WDR83, ENSG00000259269, MSL3,
PPIL3, SLMAP, LIMS1, ENSG00000197943, ATXN2L, PTGES2-DT, RPL36, MIR4422HG, AKT1, C2orf42, ST6GALNAC2, S100A6, TIMM10B, CMPK2, AP003555.2, ZNF766, FAM86EP, CXCL8, AL592146.1, PRMT1, POLR2J, TRAFD1, NFKBIA, ENSG00000271991, SYCE3,
SFT2D2, HSD3B1, LOC124905134, ABCC3, E2F2, C14orf119, HDHD5-AS1, HS3ST5, PSMC2, ALOXE3, OLIG1, TRDMT1, ESRP1, RGS10, MIR5582, COG6, MZT2A, SLC35E1, NTMT1, AP1AR, INAFM1, ZPR1, KBTBD4, EIF4EBP1, ENSG00000166272,
ZRANB2-DT, CEPT1, PRKCA, CDK5R1, SPAG16, GSK3A, SIDT2, AL138831.1, NUP107, LOC101927572, EZR, LYPD6, SKP2, POLG, SNORD59A, PATL1, E2F3, C10orf88, ANKRD11-AS2, CRYGS, FABP5P5, DLX4, ENSG00000204055, UBL3, CIMIP2C,
ZDHHC24, FBXO8, PPP2R3C, TRMT9B, ENSG00000279119, ENSG00000242136, CCNT2, GRB2, MOB1A, MFSD2A, LINC01273, CHAF1A, LOC101927608, DAD1, FBXO24, ENSG00000188002, GOLGA3, ERP29, FDFT1, RCE1, C9orf163, MBD3L1, ENSG00000229862, TTC7A, HENMT1,
ENSG00000279329, RNF34, PTPRG, ENSG00000270111, RRAGC-DT, C3orf80, BBC3, HCFC1, GTF3C3, AC011726.3, SSU72, ENSG00000280211, POLDIP3, POLK, REP15, PTPRD-AS1, LPGAT1, ZG16B, AC084018.1, MRPS35, GTPBP2, PDE4C, RHOJ, PJA2, HDGFL2,
ZFAND4, ENSG00000229703, NUS1, EIF4E3, ALMS1, GABBR1, CTTNBP2, MIR4505, DMPK, HOXB13, LRP6, NR4A2, EEF1AKMT2, GTF2I-AS1, SPAAR, KLF13, LNPEP, ENSG00000254333, RTL8B, AL133260.2, SNHG26, LRRC42, ENSG00000279093, TXNDC15, ZFP36,
RBP5, PAICS, ZNF225, TENT4A, MAP3K7CL, ENSG00000260778, CORO1C, NDUFV2-AS1, MPPE1, C1GALT1, SAXO2, CPEB4, ARRDC3, ENSG00000272734, SMNDC1, INTS4, ANKUB1, NKAIN4, VEGFA, LYST, DEF8, MRPL28, RNFT1-DT, SNHG19, SLCO3A1,
IPPK, MIR4513, CYLD, AKAP9, PSMB8, TSHZ2, NSMCE4A, AP4M1, SLFN5, DNAJC7, FRY, NCS1, TRMO, VEPH1, ARF1, BEND6, ZNF56P, AL161729.2, PPP1R18, SEC61A1, ENSG00000262304, SPRING1, PARVA, ULK4, TSTD3,
ENSG00000268173, CTSV, TYW2, ENSG00000248577, DRAM1, PRKCE, ZNF775, GZMM, EIF3M, EHD1, CD47, TMCO6, PRKRIP1, TANGO2, RGL1, ATP6V0CP3, ENSG00000233806, MIR200CHG, AC008736.2, PHTF1, OLA1, IPO8, EARS2, ZNF550, ARHGAP1,
AP4B1, AC006947.1, ENSG00000276116, SLC25A5-AS1, DOCK10, SLC25A24, ERLEC1, AC020905.1, PJA1, MTDH, AC024267.6, ENSG00000270149, AL359711.2, STPG2, ADAT2, GARRE1, FAM217B, RGS5, PPP4C, CHAC1, CCNG2, ENSG00000248278, GCAT, FENDRR, C4orf36,
LOC124900476, SLC39A6, SP7, CHMP6, KIAA1217, LNCOG, KCNB1, ENSG00000260403, TRAPPC2L, EEFSEC, MRPL13, INHBA, MIOS, TUBGCP6, BST2, PRXL2C, FJX1, ENSG00000271857, LINC01732, KCNN4, AC008738.3, DPP7, ZSCAN5A-AS1, ENSG00000258924, NEMP1,
COBLL1, RFX6, KRTAP2-3, TMEM184B, POLR2K, TTC23L, USP15, WDR31, HOXD8, ODC1, UPF3A, SH2B1, IL13RA1, AIMP2, SNX16, STING1, LYPD1, MDM2, LMX1B, IQANK1, LINC01278, AC010336.1, EMC4, IRF2BP2, TMEM94,
SMU1, JPX, BORCS7, TGFBI, ZNF808, ENSG00000239332, AL512288.1, MPHOSPH8, POR, POLD4, MAP4K3, ZNF234, ENSG00000184012, ST3GAL4, AC087280.2, CAB39, TRMT10B, CBFA2T2, GHR, GHET1, OPHN1, MBLAC2, ENSG00000277830, TMEM263, LOC107984948,
LMF1-AS1, FOXK1, SF3B3, SFT2D3, NIBAN3, CASP4, SLC22A23, YAP1, RNF121, AC134043.2, CAST, DAB1, ENSG00000267375, TGFBR2, TMEM184C, VIPAS39, AC067750.1, ARHGEF18, GNL1, KDM6B, ZNF880, TSGA10, ZNF664, ANXA6, AC104506.1,
TEAD2, Z98752.4, ENSG00000261215, HINFP, RAB11FIP2, MIR7977, ENSG00000215447, P2RX4, RALGAPA1, ENSG00000237436, PI4K2B, IGSF3, NUP54, SLC68A1, ZNF770, PHYKPL, RNF25, FAM234A, SAFB2, TDP1, RPAP1, CCDC15, C9orf152, PRPF3, TUBA1A,
SCAT8, CSF1R, TFAP4, SNRPD3, CELF1, ATE1, PLEKHJ1, ACTR1B, STAG1, PHIP, SNHG5, HHEX, PPAT, ENSG00000250762, AC011990.1, ENSG00000226944, PKD1P6, NPAT, FZR1, ZBTB20, GLUD1, DCLRE1B, ZAP70, GNA12, LYPD5,
SLC9D1, ENSG00000274605, TNFRSF1A, OSER1, ZNF318, GPR35, EPC1, LPAR2, KDM5A, NME9, DPY19L2P2, RNF126, WDR11-DT, ITPA, LOC105369147, SYTL2, SELENOW, FAM3A, TRIM36, DCLRE1A, WDR75, ANKS1B, ERBIN, FOXO3, AF124730.1,
MIR584, CEROX1, RPS11, ADAM17, IGSF8, RCBTB1, SNX29, AP001269.4, THAP1, KPNB1-DT, ENSG00000267623, AP2A1, AC135048.3, IQCK, MET, ABCC10, CBFB, F12, ZKSCAN2, YIPF7, LOXL2, ADAMTSL5, SAP30BP, RPSA, SCARNA16,
GSTCD, POP7, ZNF510, ENSG00000280414, NSMCE1, ENSG00000213297, C11orf68, ZNF517, RNF44, MCM6, HS3ST1, RHOC, ZNF708, RWDD1, TRIP10, ARHGEF28, CYTH4, TMEM150C, ZNF75D, RGL3, NSUN5, RIC1, CLTC, POLRMT, ADAMTS7,
SERGEF, JADE1, SKIC8, ZNF7, C21orf91, MLX, OGFOD1, SF3A2, SEC16A, MACIR, UFSP1, ENSG00000223635, RPL10P15, PLEKHM3, EMC9, EXOC3, SP4, ZNF420, SIGLEC15, ZNF91, AL158152.2, SLC35D2, ENSG00000230067, SUPT6H, REX1BD,
PEX5, LIPA, LOC124901619, SRP14, SAMTOR, C4BPA, AC011481.1, SRPK2, SIRPA, TMED3, ENSG00000275613, ELAC1, AXIN1, ENSG00000277542, SNORA14B, LOC101927018, CTSL, TMEM208, TRIM11, ZBTB21, C2, CPNE7, PDCD4, LOC122526780, DNAH14,
STK16, AL807740.1, ALPK1, RAP1GAP2-AS1, UNK, SLC25A42, FAM199X, AC022113.1, AC084018.2, CLPB, HM13, TMEM238, ENSG00000274430, TOR4A, SECTM1, RWDD2B, STAT6, SEC22B, SERINC3, CCDC33-AS1, PLA2G15, KIAA1549, C19orf12, ABHD5, CPEB2-DT,
NOTCH1, CTDSP2, B3GAT3, BMI1, LINC02280, ARHGEF17, BLNK, PKP2, AC012150.1, ZNF503-AS2, MAP2K6, AFF4-DT, TM4SF1, MRPS30-DT, FZD9, BECN1, ENSG00000272438, ZNF518A, SNAPC3, ANKRD34B, STAG3L5P, LINC03143, EPN1, ENSG00000229388, ZFAND3-DT,
PSME3IP1, ADAP2, SYNJ1, PBX2, ZSCAN26, UGDH-AS1, TMEM212, SAMSN1, TM9SF3, CLUL1, NUF2, RPS6KA3, EXOSC3, ELN, RPL7L1, BBIP1, HERC1, TJP2, MIR4773-1, RAB4B, SGPP1, DNASE2B, SOX9-AS1, AKR1A1, RARRES1,
RBMS1, ODR4, PPP2R5A, CUEDC1, LINC02739, CYB561D2, CCDC30, EIF3H, TMEM167A, PLD3, PEX2, AL353651.1, ZBTB39, TEAD4, SPECC1, ISYNA1, HHAT, TOX4, COSMOC, DPF1, ENSG00000273432, CYP27A1, DAP3, MRPL17, GALNT8,
PTGES2, CD70, TOX, SPICE1, AL358933.1, RTEL1-TNFRSF6B, MTIF2, TAF7, NCBP3, DENND3-AS1, ATP6V1G2, HASPIN, ZNF384, QSER1, SEMA5A, LOC403312, SLC39A14, GLIS2, DENND4B, ZNF280C, EMX2OS, ACOX1, METTL14, RASGRF1, TCF3,
TRAPPC9, ENSG00000272969, ZNF562, SLC35A1, SERAC1, IFT56, LINC00466, SERPINH1, BEST3, RNU7-54P, ENSG00000271855, GGACT, PSPH, PITX1-AS1, MAP4K1, CACNA1D, ASAP2, UBE2K, ANKRD54, PAM, MIR3142HG, P4HA2, AC108136.1, ZNF268, BCDIN3D-AS1,
CCT6P1, RPS6KL1, ZNF621, TMT1A, MASP1, PRDM1, AL035420.3, CISD3, CCNDBP1, RN7SL346P, AL352984.1, HDAC10, ZNF354C, ITGB8, PNN, MIR298, RAB6C, DPH7, SPATA4, EXOSC6, EEF1B2, DDOST, B3GALT4, UFC1, ANKRD45,
PRRG2, LOC124904151, ENSG00000254887, SLC35D1, AC016773.1, CLP1, FBXL16, LLPH, LOC124903629, CMPK1, ENSG00000203709, DTD1, SLC37A2, TMEM132A, MINDY1, ADAMTS1, SEPTIN4, NARF, DCAF6, ADAR, MPHOSPH10P1, FMC1-LUC7L2, SACK1H, INPP4B, ROM1,
AC116667.1, ENSG00000237922, NIPAL2, RNF10, ENSG00000244513, MALT1, DNAJB14, ENSG00000275646, PRKN, STX4, AP4S1, LIPT1, MAFA, ARHGAP8, ARFIP2, DNMT3A, AC100791.3, SIK2, AL590787.1, PACS2, ZDHHC6, TRIM5, AL020997.2, CCT2, PCCA,
PTAR1, EDRF1, SGTA, ARFGEF2, LNP1, PREX2, SEPTIN11, C9orf40, ZNF382, AL138762.1, LNCOC1, TSNAXIP1, BARHL1, ADGRE2, ENSG00000280571, ZBED3-AS1, B4GALT6, ENSG00000273784, QARS1, KIF14, PON2, SEMA7A, AC096649.1, ENSG00000177337, GUCY1B2,
C6orf136, VPS18, FAM124B, SP140L, SLC35G2, ENSG00000256632, PDPK1, ELOA, PPP1R35, NCOA3, KIAA0087, RNA5SP155, SDHAF3, CARMIL1, AGPS, SH3BGRL, ENSG00000254427, HSD17B2, ENSG00000266501, PFKM, CEACAM16, RABEP2, VMA12, PRP4K, UCK2,
IGF1R, SRP9, ZNF836, CCDC34, C12orf57, EEF1A1P23, STRN4, AGO3, KRABD3, SNORD58B, IDNK, KIFC1, LINC01770, MAPKAPK3, RNU6-744P, CPSF6, SNX7, ENSG00000267618, CCN2, ZNF746, RSU1, ETAA1, MYLK, ENSG00000280182, AC010745.4,
PLOD3, MRTFA, ZFHX4-AS1, ENSG00000116957, GATA6-AS1, RSPRY1, GREB1L-DT, RUSF1-DT, FAM221B, ZNF644, AC012313.7, UBXN8, ANKRD28, ENSG00000273004, ZNF410, ENSG00000260233, CSAG1, CACNB4, TRAM1, AC092435.1, GPI, RAE1, ENSG00000280304, DALRD3, FNDC3B,
LINC01978, NHERF1, RNU1-19P, ACLY, KLF7, SMIM1, HAUS8, MIR378G, CLN8-AS1, CCZ1B, TNS3, AC062015.1, AMZ1, FAM131B-AS2, CTBP1, TMCO1, YAF2, AL357033.3, AP001172.2, RPS27A, KIAA0232, SLC9A5, SPMIP4, SRSF2, WDR59,
ENSG00000251131, SF3B5, ING4, ZP1, CRNKL1, AL117379.1, CCNQ, ENSG00000227492, HTRA2, MICAL2, AL033528.2, LRP3, KLHL22, AC010271.2, DDX1, DIS3, NPHP4, HIBCH, ENSG00000267278, GABRB3, LINC00662, INCENP, CIB2, REG4, TMEM87A,
TBL3, AKAP8, TLR1, FXYD3, ENSG00000244286, TMEM35B, FIP1L1, MTFR1L, DNAJC21, AC004895.1, RBMS3-AS3, CSNK1E, DGKG, ENSG00000243501, SUPT16H, LINC01569, FAM131B, AL672277.1, ZNF574, C1QTNF9B, NBPF12, MRPL3, DOCK11, SNX12, RLIM,
PCGF2, FMC1, KCTD5, CD46, LINC02517, APOL2, ENSG00000237643, NSMCE1-DT, DIXDC1, ITPR1-DT, AC019349.1, SYNCRIP, PVT1, GTF3C6, GPAA1, PAWR, PDCD6, ENSG00000262001, PTPRE, AMPD2, ENSG00000268364, ENSG00000280326, CREB3L1, TPRG1L, ETS1,
THSD4, COX4I1, ZNF251, LRRC1, PHLDB1, FIG4, ENSG00000267261, MPDU1, DNPEP, HSPE1, ARL5B, ENSG00000259943, DRC3, MAF1, ST8SIA6, CASC3, PMS2P4, CUX1, MSH6, SNRNP25, ENSG00000272741, CTSC, ZKSCAN5, ZNF688, PDS5A,
PHF19, VPS28, TRMT5, DDX60, MSMP, TRAF2, ABAT, FANCG, ENSG00000279865, GNS, HYCC2, MIR5091, TMEM39B, CSTF2, ADCK5, SON, FOSL2, FKBP3, PEMT, MIR3124, TMEM250, FAM8A1, PKP4, GTPBP3, DECR1,
UQCC1, BTG2, SCG5, AC009878.1, MESD, ENSG00000247317, TTC12-DT, LUC7L3, CATSPERG, CCDC126, PAIP2, P3H3, SLC66A2, ZKSCAN8, GTPBP8, TGFBR1, DERL1, FBRS, ENSG00000231916, SHC1, ANKS6, ENSG00000204403, AC135050.4, FAN1, SH3GL1,
SLC50A1, ALKBH8, MGC27382, ANXA5, KIAA0319L, INMT-MINDY4, SIAH2, RAB17-DT, ATP6V1C2, ABCC4, DENND1B, MYEOV, DEPDC5, AC090527.3, TMEM50A, ENSG00000246334, FLCN, FBXO28, ZNF35, FOXA3, ZNF3, DTX2, ENKD1, MAGED2, TP53TG5,
PCBP1-AS1, NANOS3, SP2, MERTK, SNW1, ATMIN, MTRES1, CDKN2A, NEK6, GBGT1, LITAF, ENSG00000223768, HS3ST3A1, SPOPL, ZSCAN21, AKAP10, LRRC37A17P, GADD45GIP1, CBLL1, AC005920.1, FNDC3A, GLUD1P2, RAD51AP1, CDK2, CTSD,
ENSG00000250357, ENSG00000250299, SMG8, TAF1, CFDP1, ZFP14, COPG2, MIB2, CLCN6, CALM1, KIF21A, XRCC4, EFHB, RBBP5, MAP3K13, RALA, MNMIP1, RASSF8, ENSG00000253819, ENSG00000233720, AC009163.7, GNPNAT1, DHX38, BCL2L13, GIPC1,
RHPN1, ARID3B, UBXN4, RCHY1, ARHGAP20, MOSMO, FLII, PSD4, KTN1-AS1, AL450468.2, ENSG00000268643, POLE4, ERGIC3, ADAP1, WIPI1, FUNDC2, JMY, RPL34-DT, SMYD4, MRPL51, MIR4530, PPME1, KLHDC2, CCDC59, Metazoa_SRP,
C8orf82, SUPT4H1, SLC12A9-AS1, C7orf25, A2M-AS1, MIRLET7A1, PCGF3-AS1, ANKRD24, GART, LOH12CR2, TP53INP1, RGS20, HARS1, RPUSD1, SOCS5, TJP3, CHODL, CFAP57, GALNT3, CFAP300, TBCB, KCNIP2-AS1, C11orf65, DCAF11, DGKE,
AIG1, ZBTB11, ENSG00000260219, SULT1C4, AL161896.1, WDR44, RAD54L, HID1, ST3GAL5, AC010487.3, PATL2, ARPC4-TTLL3, ZNF337, GPR146, ZFX-AS1, RAC2, AC110769.2, PPP1CB, MIR4659B, HMOX2, GRAMD1B, EOLA1, SSH1, SDHAF2, ENSG00000238066,
MEA1, SLC25A3, FKTN, UROD, ITGB1-DT, CDK11B, NSL1, GPANK1, MED14, MTMR10, BRAT1, TPM3P9, AGBL5, MGA, LTBP4, AC015912.3, GGCT, ACOT11, SPA17, ZNF165, ENSG00000205414, ENSG00000258082, PLSCR2, GRK2, LINC00853,
RAB3IL1, GAK, MXI1, LOC100287808, PRR13, AZIN2, ADAMTS3, GPX1, ZSWIM4, CTSA, PGAM5, SLC2A11, KRT18, LOC105371083, DMGDH, ENSG00000269145, RBM47, UHRF2, SAP130, ENSG00000246263, ATP5MG, C1orf216, UGCG, AP5S1, ENSG00000260395,
ZBTB17, PPAN-P2RY11, PROM2, RPL9P12, PRKAR2B, AP005329.3, UST, FASTK, CHID1, TDRD3, AL591845.1, ARID5B, ZC3HC1, ZNF335, NONO, ENSG00000259080, ENSG00000275198, PPIL6, ENSG00000273129, POLI, SOX13, OSBPL5, GPATCH2, MRPS28, BABAM1,
DNPEP-AS1, IKZF4, MIATNB, ZRANB2, SLC18B1, ACIN1, RALGPS1, PCDH1, C11orf96, ZNF528-AS1, AC104662.2, AC025822.2, SBF2, ATP8A1, AL023881.1, HELZ2, ANKRD12, ZNF839, OTX1, CD83, CCDC83, MTND1P15, ZNF354B, MIR6821, CAMK2D,
AC133552.5, LINC00690, LINC03235, LDAF1, GPALPP1, DPYSL2, AC106028.2, RMRP, IKBKG, PCBP1, PDE5A, TEF, HMOX1, COL9A2, MIR1302-3, RFC4, ENSG00000269054, RNF32-DT, FBXW11, SPON2, ZC3H15, ZNF143-AS1, TRIM47, AKT3, ENSG00000181135,
SMO, PARK7, FBXL5, KCNS3, ERH, RPL7A, LDB1, SLC22A20P, PET100, SENP1, UVRAG, HIP1R, ZNF740, TBL1XR1, FEV, ENSG00000255432, ZFP91, ENSG00000276210, ENSG00000272146, RNVU1-21, GLDC, RAD17, PDCD6IP, GTF2F1, GNB4,
AC005740.4, LINC00240, RSPH1, DPM1, TFRC, GLIS2-AS1, PCYOX1L, EIF4EBP2, MTHFD1L, PDSS2, DBNL, TBCC, ZBBX, AC015795.1, TRIM8, HDAC2, KBTBD11-AS1, IDH3A, AL512380.2, SCAND1, LINC00316, ENSG00000232065, AL008718.2, GRPEL2, MCUR1,
TBC1D4, ENPP3, SGPL1, ENSG00000230530, PYURF, MIR4512, SRSF7, RBM15, SAXO4, NXT2, AC121338.1, AC026202.3, DAAM2, LOC124902923, DDX24, AL049840.4, USP37, SNRPB, CLTA, ARHGEF17-AS1, SAMD8, PDZPH1P, ENSG00000267581, POU3F1, HEXA,
DDX59, TBC1D15, PGD, ZNF680, ZBED5, ENSG00000198948, GPR63, LRIG1, PPP1R13B-DT, AL035541.1, ETV3, MIR6853, SPAG4, HPCAL1, TBCEL, MIR30B, TMEM105, ANKRD13A, KIF18B, MMP15, ABCB7, CHMP7, TMA16, POLR1B, EDN1,
CCDC50, IQGAP2, THBS3, NSUN3, ENSG00000256028, ENSG00000214999, TPST1, EBF4, KYAT3, DPP4, H2AC12, TPI1P2, ALKBH3-AS1, OSBPL9, ELOVL6, QSOX1, SPCS3-AS1, RPL12, AC091820.2, ZDHHC21, TCEA1, FAM32A, ENSG00000257303, SNRPA, AL691403.2
